PMC6607928-iovs-60-07-32 File S11.xlsx-no Change NRL Mutants-Earlyfoetal NRL
Homo sapiens, Enrichr library Rummagene transcription factors

Study: PMC6607928
Set type: gene sets mined from supplementary tables of open-access papers
Resource: https://rummagene.com/

Genes (23):
ABCG1, AKAP9, AMER2, C1QL3, COL16A1, DUSP5, EPB41L5, FBRSL1, GDPD5, GRINA, GRM4, IGSF21, KMT2D, LHX3, LINGO3, MMD2, RASSF8, RORA, TCN2, THRB, TIGD2, UBAP1L, VPS37B
